# branchial arch (part 1 of 2)

Organism: Mus musculus
Source: Alliance of Genome Resources curated wild-type expression
Aspect: anatomical structure
Further genes annotated only to more specific terms: 692

Genes expressed here (857):
- Dsp: (TS18, RNA in situ) PMID:17576135
- Zscan10 (zinc finger and SCAN domain containing 10): (TS16, RNA in situ) PMID:16971461; (TS15, RNA in situ) PMID:16971461
- Sumo2: (TS17, RNA in situ) PMID:21931855; (TS15, RNA in situ) PMID:21931855; 1 more
- Crkl: (TS17, RT-PCR) PMID:14614146
- Sumo1: (TS19, RNA in situ) PMID:21931855; (TS17, RNA in situ) PMID:21931855; 1 more
- Kcne1: (TS17, RNA in situ) PMID:12466854
- Mir335 (microRNA 335): (TS15, RNA in situ) PMID:24449834
- Vegfd: (TS19, RNA in situ) PMID:12559492; (TS17, RNA in situ) PMID:12559492
- Meis2 (Meis homeobox 2): (TS15, RNA in situ) PMID:24146773; (TS17, RNA in situ) PMID:24146773; 1 more
- Ephb3: (TS17, RNA in situ) PMID:7947319
- Nodal (nodal growth differentiation factor): (TS15, knock-in reporter) PMID:9598342
- Prox1: (TS15, RNA in situ) PMID:24146773
- Sap30 (Sin3A associated protein 30): (TS17, RNA in situ) PMID:26238476
- Firre: (TS17, RNA in situ) PMID:31723143; (TS14, RNA in situ) PMID:31723143
- Tcf7l2: (TS19, RNA in situ) PMID:19303461
- Pdlim4: (TS15, RNA in situ) PMID:24146773; (TS19, RNA in situ) PMID:24146773; 1 more
- Zmiz2: (TS14, RNA in situ) PMID:18053775; (TS13, RNA in situ) PMID:18053775
- Ctbp2: (TS17, RNA in situ) PMID:24146773; (TS17, knock-in reporter) PMID:12101226
- Epha4: (TS15, RNA in situ) PMID:7522971; (TS18, RNA in situ) PMID:7522971
- Mir3099: (TS15, RNA in situ) PMID:21466694
- Septin5: (TS17, RNA in situ) PMID:11709542; (TS17, RT-PCR) PMID:14614146; 1 more
- Cfap298: (TS17, RNA in situ) PMID:12466854
- Hoxa13: (TS17, RT-PCR) PMID:14614146
- Trmt112: (TS19, RNA in situ) PMID:22685353; (TS17, RNA in situ) PMID:22685353
- Efnb1: (TS15, RNA in situ) PMID:8903354
- Gnb1l: (TS17, RT-PCR) PMID:14614146; (TS17, RNA in situ) PMID:14614146
- Ovol2: (TS15, knock-in reporter) PMID:16423343; (TS15, RNA in situ) PMID:16423343
- Wnt2: (TS19, RNA in situ) PMID:18364260
- Wwtr1: (TS17, RNA in situ) PMID:24146773; (TS19, RNA in situ) PMID:24146773
- Mtdh: (TS15, immunohistochemistry) PMID:20736086; (TS17, immunohistochemistry) PMID:20736086
- Cldn5: (TS17, RT-PCR) PMID:14614146
- Fgf8: (TS13, RNA in situ) PMID:34601382; (TS12, RNA in situ) PMID:12223417; 19 more
- Tff1: (TS17, RNA in situ) PMID:12466854
- Son: (TS17, RNA in situ) PMID:12466854
- Cdk4: (TS17, RNA in situ) PMID:12533789; (TS17, RNA in situ) PMID:24146773; 1 more
- Peg3 (paternally expressed 3): (TS18, RNA in situ) PMID:21709251; (TS15, RNA in situ) PMID:24146773; 3 more
- Ybey: (TS17, RNA in situ) PMID:12466854
- Hira: (TS17, immunohistochemistry) PMID:14614146; (TS17, RT-PCR) PMID:14614146; 1 more
- Smad9: (TS14, immunohistochemistry) PMID:25428115
- Islr2: (TS17, RNA in situ) PMID:18848646
- Specc1l: (TS15, RNA in situ) PMID:21703590; (TS17, RNA in situ) PMID:21703590; 1 more
- Klhl30: (TS16, RNA in situ) PMID:18246200
- Nkx2-5: (TS15, RT-PCR) PMID:18328475; (TS17, RT-PCR) PMID:18328475; 2 more
- Ltn1: (TS17, RNA in situ) PMID:12466854
- Mirc25: (TS19, knock-in reporter) PMID:22570807
- Hmx2: (TS17, knock-in reporter) PMID:11748138; (TS15, knock-in reporter) PMID:11748138
- Cops8: (TS15, immunohistochemistry) PMID:14636993
- Otulin (OTU deubiquitinase with linear linkage specificity): (TS17, RNA in situ) PMID:23708998
- Nsmce3: (TS17, RNA in situ) PMID:24146773; (TS15, RNA in situ) PMID:24146773
- Irx1: (TS17, RNA in situ) PMID:10704856; (TS15, RNA in situ) PMID:10704856; 1 more
- Casp3: (TS15, immunohistochemistry) PMID:20807571; (TS15, immunohistochemistry) PMID:26284287
- Ripk4: (TS15, RNA in situ) PMID:12466855; (TS17, RNA in situ) PMID:12466854
- Ippk: (TS14, knock-in reporter) PMID:15939868
- Carm1: (TS19, RNA in situ) PMID:24146773; (TS15, RNA in situ) PMID:19598128; 2 more
- Ppp1r14a: (TS13, RNA in situ) PMID:18973680
- Slc5a3: (TS17, RNA in situ) PMID:12466854
- Pknox1: (TS17, RNA in situ) PMID:12466854
- Urb1: (TS17, RNA in situ) PMID:12466854
- Col1a2: (TS17, RNA in situ) PMID:8785585
- Tro: (TS17, RNA in situ) PMID:12533789
- Pappa: (TS17, RNA in situ) PMID:14973274; (TS19, RNA in situ) PMID:14973274
- Rest: (TS19, RNA in situ) PMID:10734093
- Adgra3: (TS17, RNA in situ) PMID:18848646
- Gna13: (TS17, RNA in situ) PMID:18924241
- Pcgf1: (TS19, RNA in situ) PMID:11287196
- Ifitm1: (TS15, RNA in situ) PMID:14516695
- Setd4: (TS17, RNA in situ) PMID:12466854
- Pimreg: (TS15, RNA in situ) PMID:19383357
- Hmgn1: (TS17, RNA in situ) PMID:16382150; (TS17, RNA in situ) PMID:12466854
- Ube2g2 (ubiquitin-conjugating enzyme E2G 2): (TS17, RNA in situ) PMID:12466854
- Ralgps2: (TS17, RNA in situ) PMID:26238476
- Mllt3: (TS19, RNA in situ) PMID:24146773; (TS17, RNA in situ) PMID:24146773
- Dgkq: (TS17, immunohistochemistry) PMID:24079595
- Gadd45g: (TS15, RNA in situ) PMID:21843656
- Id3: (TS17, RNA in situ) PMID:7655079; (TS17, RNA in situ) PMID:24146773; 3 more
- Kitl: (TS15, RNA in situ) PMID:7536655
- Scube1: (TS17, RNA in situ) PMID:26238476
- Dlx1: (TS19, RNA in situ) PMID:20510229; (TS17, RNA in situ) PMID:10516593; 1 more
- Alkbh1: (TS15, RNA in situ) PMID:21072209
- Egfl7: (TS19, knock-in reporter) PMID:9986727; (TS17, knock-in reporter) PMID:9986727; 1 more
- Cited2: (TS17, RT-PCR) PMID:20549734
- Gata1: (TS15, RT-PCR) PMID:10529424
- Ranbp1: (TS17, immunohistochemistry) PMID:14614146; (TS17, RNA in situ) PMID:11804793; 3 more
- Sf3b4: (TS17, RT-PCR) PMID:31900962
- Sp2: (TS15, immunohistochemistry) PMID:14576192
- Kirrel1: (TS19, RNA in situ) PMID:22205279; (TS17, RNA in situ) PMID:22205279; 1 more
- Jarid2: (TS15, RNA in situ) PMID:20549724; (TS15, RNA in situ) PMID:24146773; 2 more
- Mrps6: (TS17, RNA in situ) PMID:12466854
- Polr2e: (TS15, RNA in situ) PMID:24146773; (TS19, RNA in situ) PMID:24146773; 1 more
- Efnb2: (TS13, RNA in situ) PMID:7651410; (TS18, RNA in situ) PMID:7651410; 1 more
- Dlx6: (TS19, RNA in situ) PMID:22914741; (TS17, RNA in situ) PMID:19235731; 3 more
- Nes: (TS15, RNA in situ) PMID:7720210
- Bmi1 (Bmi1 proto-oncogene, polycomb ring finger): (TS13, RNA in situ) PMID:25922517
- Ets1: (TS13, RNA in situ) PMID:9130605
- Pitx1 (paired-like homeodomain transcription factor 1): (TS19, RNA in situ) PMID:24146773; (TS17, RNA in situ) PMID:24146773
- Nav2: (TS19, RNA in situ) PMID:15158073
- Phc1: (TS17, RNA in situ) PMID:10653359
- Ruvbl2: (TS15, RNA in situ) PMID:24146773; (TS19, RNA in situ) PMID:24146773; 1 more
- Rtn4r: (TS17, RT-PCR) PMID:14614146
- Bmp5 (bone morphogenetic protein 5): (TS15, RNA in situ) PMID:10079236; (TS14, RNA in situ) PMID:10079236
- Cbx2: (TS15, RNA in situ) PMID:9312051; (TS19, RNA in situ) PMID:9312051
- Srd5a3: (TS17, knock-in reporter) PMID:20637498
- Ifnar1: (TS17, RNA in situ) PMID:12466854
- Drd2: (TS17, RNA in situ) PMID:8601467
- Sp4: (TS16, RNA in situ) PMID:8660867; (TS15, immunohistochemistry) PMID:14576192
- Gli1 (GLI-Kruppel family member GLI1): (TS17, RNA in situ) PMID:24146773; (TS19, RNA in situ) PMID:24146773; 2 more
- Nr2f1: (TS19, RNA in situ) PMID:7947324
- Ramp2: (TS17, RNA in situ) PMID:26238476
- Serpine2: (TS15, RNA in situ) PMID:9102311
- Hdnr: (TS13, RNA in situ) PMID:31784461; (TS16, RNA in situ) PMID:31422919; 2 more
- Cdh6: (TS15, RNA in situ) PMID:9486530
- Lrfn4: (TS17, RNA in situ) PMID:18848646
- Pttg1ip: (TS17, RNA in situ) PMID:12466854; (TS14, RNA in situ) PMID:12466855
- Hsf2: (TS15, RNA in situ) PMID:9122205
- Mki67: (TS15, immunohistochemistry) PMID:33750945; (TS17, immunohistochemistry) PMID:33750945
- Ncor2: (TS17, RNA in situ) PMID:24146773; (TS15, RNA in situ) PMID:24146773; 1 more
- Arvcf: (TS17, RT-PCR) PMID:14614146; (TS17, RNA in situ) PMID:14614146
- Kat5: (TS15, RNA in situ) PMID:17517537
- Sema4g: (TS15, RNA in situ) PMID:10495281; (TS17, RNA in situ) PMID:10495281
- Plod1: (TS13, RNA in situ) PMID:16996725; (TS15, RNA in situ) PMID:16996725
- Scube3 (signal peptide, CUB domain, EGF-like 3): (TS15, RNA in situ) PMID:17258941
- Khdrbs1: (TS17, RNA in situ) PMID:24146773; (TS19, RNA in situ) PMID:24146773
- Ess2: (TS17, RT-PCR) PMID:14614146; (TS15, RNA in situ) PMID:9499415
- Raet1c: (TS14, RNA in situ) PMID:8982867
- Isl1: (TS15, RNA in situ) PMID:24146773; (TS15, RNA in situ) PMID:37052590; 6 more
- Pclaf: (TS17, RNA in situ) PMID:16815099
- Cldn9: (TS17, RNA in situ) PMID:26238476
- Rasgef1b: (TS17, RNA in situ) PMID:26238476
- Cbr1: (TS17, RNA in situ) PMID:12466854
- Tcf7l1: (TS15, RNA in situ) PMID:19303461
- Donson: (TS17, RNA in situ) PMID:12466854
- Rbp1: (TS14, RNA in situ) PMID:1849812; (TS16, immunohistochemistry) PMID:8392461; 2 more
- Fgf16: (TS17, RT-PCR) PMID:18565327; (TS15, RT-PCR) PMID:18565327; 1 more
- Atf1: (TS19, RNA in situ) PMID:24146773; (TS15, RNA in situ) PMID:24146773; 2 more
- Mif: (TS17, RNA in situ) PMID:10473131; (TS15, RNA in situ) PMID:10473131
- Mib1: (TS15, RNA in situ) PMID:16061358; (TS15, RNA in situ) PMID:15824097; 1 more
- Cbs (cystathionine beta-synthase): (TS17, RNA in situ) PMID:12466854
- Lrba: (TS17, RNA in situ) PMID:19482073; (TS19, RNA in situ) PMID:19482073
- Magi2: (TS19, RNA in situ) PMID:14529612
- Dixdc1 (DIX domain containing 1): (TS15, RNA in situ) PMID:16378754
- Inka1: (TS15, RNA in situ) PMID:20175189; (TS17, RNA in situ) PMID:20175189
- Enpp2: (TS17, RNA in situ) PMID:17366625; (TS17, RNA in situ) PMID:10473125; 2 more
- Popdc2: (TS16, knock-in reporter) PMID:18189275
- Lss: (TS15, RNA in situ) PMID:12466855; (TS17, RNA in situ) PMID:12466854
- Patz1: (TS17, RNA in situ) PMID:22886576; (TS15, RNA in situ) PMID:22886576
- Twist2: (TS19, RNA in situ) PMID:7589808
- Slc25a13: (TS19, RT-PCR) PMID:22914741; (TS17, RNA in situ) PMID:10610724; 1 more
- Adamts5: (TS15, RNA in situ) PMID:12466855; (TS17, RNA in situ) PMID:12466854
- Clic6 (chloride intracellular channel 6): (TS17, RNA in situ) PMID:12466854; (TS15, RNA in situ) PMID:12466855
- Arhgef3 (Rho guanine nucleotide exchange factor 3): (TS17, RNA in situ) PMID:26238476
- Lrig1: (TS17, RNA in situ) PMID:18848646
- Scx: (TS17, RNA in situ) PMID:24146773
- Ubr1 (ubiquitin protein ligase E3 component n-recognin 1): (TS15, RNA in situ) PMID:9653112; (TS17, RNA in situ) PMID:9653112
- Alx1: (TS17, RNA in situ) PMID:9676189
- Neurod1: (TS15, RNA in situ) PMID:15376323
- Bin1: (TS17, RNA in situ) PMID:19633357
- Ror2: (TS15, RNA in situ) PMID:10651906; (TS15, RNA in situ) PMID:11429290; 5 more
- Zeb1 (zinc finger E-box binding homeobox 1): (TS15, RNA in situ) PMID:9389660
- Pou3f1: (TS19, RNA in situ) PMID:24146773; (TS17, RNA in situ) PMID:24146773; 1 more
- Mapk1: (TS17, immunohistochemistry) PMID:12925581; (TS14, immunohistochemistry) PMID:12925581; 1 more
- Rfng: (TS14, RNA in situ) PMID:9187150
- Cyp26b1: (TS17, RNA in situ) PMID:15765518; (TS15, RNA in situ) PMID:16615129; 2 more
- Hspa13: (TS17, RNA in situ) PMID:12466854
- Cryzl1: (TS17, RNA in situ) PMID:12466854
- Kcnj15: (TS17, RNA in situ) PMID:12466854
- Etv4 (ets variant 4): (TS14, RNA in situ) PMID:11578874
- Tubb5 (tubulin, beta 5 class I): (TS17, RNA in situ) PMID:12533789
- Hsp90ab1: (TS17, RNA in situ) PMID:24146773; (TS19, RNA in situ) PMID:24146773; 1 more
- Nkx2-6: (TS17, RT-PCR) PMID:18328475; (TS13, RT-PCR) PMID:18328475; 5 more
- Sbf2 (SET binding factor 2): (TS14, RNA in situ) PMID:16750429; (TS18, RNA in situ) PMID:16750429; 1 more
- Sema3a: (TS16, RNA in situ) PMID:8817451
- Pofut2: (TS17, RNA in situ) PMID:12466854
- S1pr2: (TS19, RNA in situ) PMID:18924241
- Pdxk: (TS15, RNA in situ) PMID:12466855; (TS17, RNA in situ) PMID:12466854
- Pdlim3: (TS17, RNA in situ) PMID:26238476
- Pdgfra: (TS15, knock-in reporter) PMID:25884589; (TS17, RNA in situ) PMID:1451656; 3 more
- Sp8: (TS15, RNA in situ) PMID:24146773; (TS17, RNA in situ) PMID:24146773
- Lbx1: (TS17, RNA in situ) PMID:10079225
- Maged1 (MAGE family member D1): (TS17, RNA in situ) PMID:12533789; (TS17, RNA in situ) PMID:12754255
- Aprt: (TS17, RNA in situ) PMID:26238476
- Vegfa: (TS15, RNA in situ) PMID:10395786
- Cd44 (CD44 antigen): (TS15, immunohistochemistry) PMID:7507029
- Sfn: (TS12, RNA in situ) PMID:14613977
- Foxc1: (TS17, knock-in reporter) PMID:10479458; (TS17, knock-in reporter) PMID:9635428
- Ror1: (TS15, RNA in situ) PMID:11429290; (TS17, RNA in situ) PMID:12754255; 1 more
- Cldn8: (TS17, RNA in situ) PMID:12466854
- Efna1: (TS17, RNA in situ) PMID:26238476
- Ruvbl1: (TS19, RNA in situ) PMID:24146773; (TS15, RNA in situ) PMID:24146773; 1 more
- Mthfd1: (TS15, RNA in situ) PMID:15342116
- Lhx2: (TS17, RNA in situ) PMID:24146773; (TS15, RNA in situ) PMID:24146773; 2 more
- Tfap2c: (TS19, RNA in situ) PMID:20510229
- Flrt3: (TS17, RNA in situ) PMID:18448090; (TS18, RNA in situ) PMID:16872596
- Nf1: (TS15, RNA in situ) PMID:19757398
- Strap (serine/threonine kinase receptor associated protein): (TS15, RNA in situ) PMID:24146773; (TS17, RNA in situ) PMID:24146773; 1 more
- Hs3st3b1: (TS19, RNA in situ) PMID:20510229
- Gart: (TS17, RNA in situ) PMID:12466854
- Rhob: (TS19, RNA in situ) PMID:10906464; (TS17, RNA in situ) PMID:10906464; 1 more
- Cldn11: (TS17, RNA in situ) PMID:26238476
- Twist1: (TS13, RNA in situ) PMID:12086465; (TS17, RNA in situ) PMID:12124942; 4 more
- Shox2: (TS19, RNA in situ) PMID:20510229
- Ripply3: (TS17, RNA in situ) PMID:12466854
- Gja1 (gap junction protein, alpha 1): (TS13, RNA in situ) PMID:9144923; (TS19, RNA in situ) PMID:20510229; 1 more
- Apcdd1: (TS19, RNA in situ) PMID:20510229
- Nhp2: (TS15, RNA in situ) PMID:41803115
- Smarca4: (TS19, RNA in situ) PMID:24146773; (TS15, RNA in situ) PMID:24146773; 1 more
- Hnrnpab: (TS17, RNA in situ) PMID:24146773; (TS17, RNA in situ) PMID:12533789
- Lpar1 (lysophosphatidic acid receptor 1): (TS19, RNA in situ) PMID:18924241
- Nkx3-1: (TS13, RNA in situ) PMID:9621431
- Myod1: (TS17, RNA in situ) PMID:7720572; (TS19, RNA in situ) PMID:14732408
- Lrfn3: (TS17, RNA in situ) PMID:18848646
- B3galt5: (TS17, RNA in situ) PMID:12466854
- Dnm3os: (TS15, knock-in reporter) PMID:18985749; (TS15, RNA in situ) PMID:18985749; 4 more
- Arid1b: (TS15, RNA in situ) PMID:21647563
- Fzd1: (TS17, RNA in situ) PMID:10559494
- Tfap2a: (TS17, RNA in situ) PMID:17984226
- Hexim1: (TS17, RNA in situ) PMID:15172687
- Flna: (TS15, immunohistochemistry) PMID:20549728
- Cdc25a: (TS17, RNA in situ) PMID:7635051
- Slc25a1: (TS17, RT-PCR) PMID:14614146
- Col6a1: (TS17, RNA in situ) PMID:12466854
- Lca5 (Leber congenital amaurosis 5 (human)): (TS17, RNA in situ) PMID:12466854
- Ndnf: (TS17, RNA in situ) PMID:26238476
- Tal1: (TS15, immunohistochemistry) PMID:8118024; (TS19, immunohistochemistry) PMID:8118024
- Acvr1: (TS13, immunohistochemistry) PMID:10704880; (TS14, immunohistochemistry) PMID:10704880; 2 more
- Islr: (TS17, RNA in situ) PMID:18848646
- Col2a1: (TS19, RNA in situ) PMID:9119111; (TS18, RNA in situ) PMID:8204907; 2 more
- Plxna2: (TS17, RNA in situ) PMID:11688557; (TS17, RNA in situ) PMID:16687132
- Umodl1: (TS17, RNA in situ) PMID:12466854
- Med30: (TS17, RNA in situ) PMID:26238476
- Nf2: (TS15, RNA in situ) PMID:16894610
- Sem1: (TS19, RT-PCR) PMID:22914741; (TS19, RNA in situ) PMID:22914741
- Meis1: (TS17, RNA in situ) PMID:24146773; (TS17, RNA in situ) PMID:26238476; 2 more
- Pcna: (TS17, immunohistochemistry) PMID:9806916
- Bmpr2: (TS15, RNA in situ) PMID:19393343; (TS14, RNA in situ) PMID:19393343
- Uchl3: (TS17, RNA in situ) PMID:10713173
- Tbx3: (TS17, RNA in situ) PMID:24146773; (TS15, RNA in situ) PMID:24146773
- Chst15: (TS14, RNA in situ) PMID:17051481
- Hnrnpd: (TS17, RNA in situ) PMID:11103939
- Scmh1: (TS17, RNA in situ) PMID:10653359
- Id1: (TS14, RNA in situ) PMID:8405673; (TS15, RNA in situ) PMID:1426618; 2 more
- Gpx3: (TS15, RNA in situ) PMID:9508085
- Celf1: (TS17, RNA in situ) PMID:12533789
- Lbh: (TS15, RNA in situ) PMID:11336496; (TS14, RNA in situ) PMID:11336496
- Ell2: (TS19, RNA in situ) PMID:24146773
- Nrip1: (TS17, RNA in situ) PMID:12466854
- Selenon: (TS17, RNA in situ) PMID:19698141; (TS19, RNA in situ) PMID:19698141; 1 more
- Cxcl14: (TS19, RNA in situ) PMID:20510229; (TS19, RNA in situ) PMID:21038449; 1 more
- Csf1r: (TS19, RNA in situ) PMID:10381505; (TS17, RNA in situ) PMID:10381505
- Btg3: (TS17, RNA in situ) PMID:12466854
- Foxp4: (TS19, RNA in situ) PMID:24146773; (TS17, RNA in situ) PMID:24146773
- Creb3: (TS19, RNA in situ) PMID:24146773; (TS17, RNA in situ) PMID:24146773
- Msc: (TS15, RNA in situ) PMID:25220152; (TS15, RNA in situ) PMID:18023262; 3 more
- Fgfr1: (TS17, RNA in situ) PMID:12086465; (TS15, RNA in situ) PMID:1321062
- Trappc10: (TS17, RNA in situ) PMID:12466854
- Cdh11: (TS17, RNA in situ) PMID:12086465
- Lrfn1: (TS17, RNA in situ) PMID:18848646
- Atoh8: (TS15, knock-in reporter) PMID:23836893
- Ddah2: (TS17, RNA in situ) PMID:19757398
- Hoxd4: (TS15, RNA in situ) PMID:9360992
- Tcf12: (TS13, RNA in situ) PMID:15018808
- 4921524J17Rik: (TS17, RNA in situ) PMID:26238476
- Hhip: (TS17, RNA in situ) PMID:26238476
- Lhx8: (TS17, RT-PCR) PMID:14614146; (TS19, RNA in situ) PMID:24146773; 1 more
- Nr5a2: (TS12, RNA in situ) PMID:10559496
- Tbx18: (TS19, RNA in situ) PMID:24146773
- Sdk2: (TS17, RNA in situ) PMID:26238476
- Zfp385a: (TS17, RNA in situ) PMID:24146773
- Ankrd54: (TS16, RNA in situ) PMID:19064729
- Krt5: (TS19, RNA in situ) PMID:20510229
- Srf: (TS15, RNA in situ) PMID:25020278
- Zfp219: (TS19, RNA in situ) PMID:24146773; (TS17, RNA in situ) PMID:24146773; 1 more
- Pde9a: (TS17, RNA in situ) PMID:12466854
- Mcm3ap: (TS17, RNA in situ) PMID:12466854
- Ufd1: (TS15, RNA in situ) PMID:10024240; (TS15, RNA in situ) PMID:11578863; 5 more
- Cthrc1: (TS15, RNA in situ) PMID:16678498
- Fndc5 (fibronectin type III domain containing 5): (TS15, RNA in situ) PMID:12384288
- Pgm1: (TS15, RNA in situ) PMID:42093611; (TS15, RNA in situ); 1 more
- Igdcc3: (TS17, RNA in situ) PMID:12533789
- Gjc1 (gap junction protein, gamma 1): (TS15, knock-in reporter) PMID:10903175
- Pkn1: (TS19, knock-in reporter) PMID:28875501
- Nr2c2: (TS18, RNA in situ) PMID:9694834
- Hunk: (TS17, RNA in situ) PMID:12466854; (TS15, RNA in situ) PMID:12466855
- Mrpl40: (TS17, RT-PCR) PMID:14614146
- D16Ertd472e: (TS17, RNA in situ) PMID:12466854
- Hand2os1: (TS17, RNA in situ) PMID:27783597; (TS19, RNA in situ) PMID:37551791
- Tshz1: (TS19, RNA in situ) PMID:24146773; (TS17, RNA in situ) PMID:11668608; 1 more
- Gpx4: (TS17, RNA in situ) PMID:16458079; (TS13, RNA in situ) PMID:16458079; 2 more
- App: (TS17, RNA in situ) PMID:12466854
- Chaf1b: (TS17, RNA in situ) PMID:12466854
- Rspo2: (TS17, RNA in situ) PMID:17035101; (TS17, RNA in situ) PMID:18067586; 8 more
- Ier2 (immediate early response 2): (TS17, RNA in situ) PMID:26238476
- Usp25: (TS17, RNA in situ) PMID:12466854
- Dpp4: (TS15, RNA in situ) PMID:18246200
- Gli3: (TS19, RNA in situ) PMID:24146773; (TS17, RNA in situ) PMID:24146773
- Fzd8: (TS17, RNA in situ) PMID:10559494
- Nbea: (TS19, RNA in situ) PMID:19482073
- H1f10: (TS17, immunohistochemistry) PMID:28766996
- Adgra2: (TS17, RNA in situ) PMID:18848646
- Enah: (TS17, RNA in situ) PMID:10069337; (TS13, RNA in situ) PMID:10069337
- Sim2 (single-minded family bHLH transcription factor 2): (TS17, RNA in situ) PMID:12466854
- Sned1: (TS19, knock-in reporter) PMID:33012048
- Adarb1: (TS17, RNA in situ) PMID:12466854
- Chodl (chondrolectin): (TS17, RNA in situ) PMID:12466854
- Fam89b: (TS17, RNA in situ) PMID:12533789
- Enpp1: (TS17, RNA in situ) PMID:26238476
- Dgcr6: (TS17, RT-PCR) PMID:14614146; (TS19, RNA in situ) PMID:9605865
- Kit: (TS17, RNA in situ) PMID:26238476; (TS18, RNA in situ) PMID:7536655
- Krtap11-1: (TS17, RNA in situ) PMID:12466854
- Peg12: (TS19, RNA in situ) PMID:10534617
- Dlx2 (distal-less homeobox 2): (TS15, RNA in situ) PMID:9671575; (TS15, RNA in situ) PMID:9226455; 5 more
- Paxip1: (TS17, RNA in situ) PMID:12533789
- Ift57: (TS17, RNA in situ) PMID:17027958; (TS15, RNA in situ) PMID:17027958
- Cxcl12: (TS15, RNA in situ) PMID:26755698; (TS15, RT-PCR) PMID:26755698
- Ntan1: (TS16, RNA in situ) PMID:10805755
- Has3: (TS14, immunohistochemistry) PMID:24057227
- Sod1: (TS17, RNA in situ) PMID:12466854
- Barx1: (TS17, RNA in situ) PMID:28566723
- Pigp: (TS15, RNA in situ) PMID:12466855; (TS17, RNA in situ) PMID:12466854
- Igsf8: (TS17, RNA in situ) PMID:12595239
- Rai1: (TS17, knock-in reporter) PMID:15746153; (TS15, knock-in reporter) PMID:15746153
- P2rx3: (TS15, immunohistochemistry) PMID:12351197
- Ets2: (TS15, RNA in situ) PMID:12466855; (TS17, RNA in situ) PMID:12466854
- Hes1: (TS15, RNA in situ) PMID:19609448; (TS15, RNA in situ) PMID:20122914; 1 more
- Brwd1: (TS17, RNA in situ) PMID:12466854
- Hdac1: (TS19, RNA in situ) PMID:20979029; (TS16, RNA in situ) PMID:20979029; 1 more
- Olfml3: (TS17, knock-in reporter) PMID:16172977
- Plod2: (TS15, RNA in situ) PMID:16996725; (TS13, RNA in situ) PMID:16996725
- Srsf10: (TS15, RNA in situ) PMID:24146773; (TS17, RNA in situ) PMID:24146773; 1 more
- Creld1: (TS16, immunohistochemistry) PMID:25328912
- Disp1 (dispatched RND transporter family member 1): (TS14, RNA in situ) PMID:12372258
- Mis18a: (TS17, RNA in situ) PMID:12466854
- Spint1: (TS15, RNA in situ) PMID:17174946; (TS15, immunohistochemistry) PMID:17174946
- Irx2: (TS17, RNA in situ) PMID:10704856; (TS15, RNA in situ) PMID:10704856; 1 more
- Spry1: (TS14, RNA in situ) PMID:22674535; (TS15, RNA in situ) PMID:10498682; 2 more
- Trmt2a: (TS17, RNA in situ) PMID:14614146; (TS17, RT-PCR) PMID:14614146
- Mab21l2: (TS19, RNA in situ) PMID:19482073; (TS17, RNA in situ) PMID:10556287; 8 more
- Mir214: (TS17, RNA in situ) PMID:20534588; (TS15, RNA in situ) PMID:19818710
- Hmx3: (TS14, knock-in reporter) PMID:9435283; (TS13, knock-in reporter) PMID:9435283; 3 more
- Mmaa (methylmalonic aciduria (cobalamin deficiency) type A): (TS17, RNA in situ) PMID:23022071
- Lrrc3: (TS17, RNA in situ) PMID:12466854
- Kremen2: (TS17, RNA in situ) PMID:12421700
- Pitx2: (TS15, RNA in situ) PMID:12642485; (TS15, RNA in situ) PMID:10499586; 3 more
- Ifitm3: (TS15, RNA in situ) PMID:14516695
- Alx4: (TS18, RNA in situ) PMID:11518511
- Nbl1: (TS15, RNA in situ) PMID:10208746; (TS17, RNA in situ) PMID:9831647
- Lrrn1: (TS17, RNA in situ) PMID:18848646
- Emx2: (TS18, RNA in situ) PMID:10409502; (TS17, RNA in situ) PMID:24146773; 1 more
- Usp16: (TS17, RNA in situ) PMID:12466854
- Jam2: (TS17, RNA in situ) PMID:12466854
- Tfap2b: (TS17, RNA in situ) PMID:21829553; (TS15, RNA in situ) PMID:21829553; 1 more
- Pax9: (TS17, RNA in situ) PMID:26238476; (TS19, RNA in situ) PMID:24146773
- Hoxa3: (TS17, RNA in situ) PMID:7635047; (TS17, RNA in situ) PMID:12676559
- Commd1: (TS15, RNA in situ) PMID:17371845
- Gsc: (TS19, RNA in situ) PMID:24146773; (TS17, knock-in reporter) PMID:12086465; 7 more
- Vps26c: (TS17, RNA in situ) PMID:12466854
- Crim1: (TS17, knock-in reporter) PMID:17106887
- Mx2: (TS17, RNA in situ) PMID:12466854
- Rps6ka3: (TS19, RNA in situ) PMID:12711546
- Rbpms: (TS13, RNA in situ) PMID:10096065
- Extl1: (TS17, RNA in situ) PMID:10878610
- Bcl11a: (TS17, RNA in situ) PMID:15465497
- En1: (TS17, RNA in situ) PMID:24146773
- G2e3: (TS17, knock-in reporter) PMID:18511420
- Lrrc4b: (TS17, RNA in situ) PMID:18848646
- Gad1: (TS14, RNA in situ) PMID:11178105
- Edn1: (TS15, RNA in situ) PMID:8152482; (TS15, RNA in situ) PMID:8575440
- Kremen1: (TS17, RNA in situ) PMID:12421700
- Atp5pf: (TS17, RNA in situ) PMID:12466854
- Pitrm1: (TS17, RNA in situ) PMID:19877269
- Nrdc: (TS17, RNA in situ) PMID:9479496
- Dlg1 (discs large MAGUK scaffold protein 1): (TS17, knock-in reporter) PMID:11238884; (TS17, immunohistochemistry) PMID:11238884
- Uba2 (ubiquitin-like modifier activating enzyme 2): (TS15, RNA in situ) PMID:21931855; (TS19, RNA in situ) PMID:21931855; 1 more
- Dkk1: (TS19, RNA in situ) PMID:20510229; (TS15, RNA in situ) PMID:10495270; 2 more
- Mmp3 (matrix metallopeptidase 3): (TS17, RNA in situ) PMID:14720510
- Tead2: (TS15, RNA in situ) PMID:24146773; (TS17, RNA in situ) PMID:24146773
- Abcg1: (TS19, RNA in situ) PMID:15319426; (TS15, RNA in situ) PMID:12466855
- Gclm: (TS16, RNA in situ) PMID:11933164
- Kat6a: (TS13, RNA in situ) PMID:25922517
- Epha2: (TS13, RNA in situ) PMID:17576135
- Igf1: (TS19, RNA in situ) PMID:17229811; (TS19, RNA in situ) PMID:10926090
- Tlx1: (TS16, RNA in situ) PMID:7747804; (TS14, RNA in situ) PMID:7747804; 1 more
- H13: (TS17, RNA in situ) PMID:12972007; (TS19, RNA in situ) PMID:12972007
- Map1lc3b (microtubule-associated protein 1 light chain 3 beta): (TS19, RNA in situ) PMID:18069693
- Phf6 (PHD finger protein 6): (TS15, RNA in situ) PMID:17698420
- Has2 (hyaluronan synthase 2): (TS14, immunohistochemistry) PMID:24057227; (TS12, RNA in situ) PMID:16458617
- Pbx2: (TS15, RNA in situ) PMID:24146773; (TS17, RNA in situ) PMID:24146773; 1 more
- Zbtb18: (TS17, RNA in situ) PMID:24146773; (TS19, RNA in situ) PMID:24146773
- Tmem50b: (TS15, RNA in situ) PMID:12466855; (TS17, RNA in situ) PMID:12466854
- Smyd1: (TS19, RNA in situ) PMID:24146773
- Atp5po: (TS17, RNA in situ) PMID:12466854
- Bambi: (TS17, RNA in situ) PMID:11165491
- P3h3: (TS19, RNA in situ) PMID:18798549; (TS15, RNA in situ) PMID:18798549
- Fbxo8: (TS17, RNA in situ) PMID:26238476
- Smoc1 (SPARC related modular calcium binding 1): (TS15, RNA in situ) PMID:21194678; (TS15, RNA in situ) PMID:21750680; 1 more
- Mid2: (TS17, RNA in situ) PMID:26788540
- Foxd1: (TS19, RNA in situ) PMID:24146773
- Cdca4: (TS15, RNA in situ) PMID:16546331; (TS13, RNA in situ) PMID:16546331; 1 more
- Msx2: (TS15, RNA in situ) PMID:9671575; (TS15, RNA in situ) PMID:24146773; 6 more
- Rttn (rotatin): (TS19, knock-in reporter) PMID:11900971
- Hey1: (TS17, RNA in situ) PMID:10588864; (TS15, RNA in situ) PMID:10403790; 1 more
- Mkx (mohawk homeobox): (TS15, RNA in situ) PMID:16824806
- Efemp1: (TS17, RNA in situ) PMID:12915309
- Drd3: (TS17, RNA in situ) PMID:8601467
- Hey2: (TS15, RNA in situ) PMID:32035085; (TS15, RNA in situ) PMID:10415358; 2 more
- Hlx (H2.0-like homeobox): (TS15, RNA in situ) PMID:8901056; (TS19, RNA in situ) PMID:8901056; 1 more
- Morc3: (TS17, RNA in situ) PMID:12466854
- Ipmk: (TS15, RNA in situ) PMID:15939867
- Cxcr4: (TS15, RT-PCR) PMID:26755698
- Trim71: (TS17, RNA in situ) PMID:16247770; (TS17, RNA in situ) PMID:16477647; 1 more
- Nr2f2: (TS19, RNA in situ) PMID:24146773; (TS17, RNA in situ) PMID:24702954; 1 more
- Mnd1: (TS17, RNA in situ) PMID:26238476
- Phf5a: (TS17, RNA in situ) PMID:24146773; (TS19, RNA in situ) PMID:24146773; 1 more
- Rwdd2b: (TS15, RNA in situ) PMID:10729227; (TS17, RNA in situ) PMID:10729227; 1 more
- Myog: (TS18, RNA in situ) PMID:2045411; (TS15, RNA in situ) PMID:15520282; 4 more
- Taf1: (TS15, RNA in situ) PMID:24146773; (TS19, RNA in situ) PMID:24146773; 1 more
- Sgo1: (TS17, knock-in reporter) PMID:28465207
- Mef2c: (TS15, RNA in situ) PMID:37052590
- Apln: (TS15, RNA in situ) PMID:17412318
- Dock6: (TS17, RNA in situ) PMID:26238476
- Fgfbp3: (TS17, RNA in situ) PMID:26238476
- Ndufb11: (TS17, RNA in situ) PMID:16962385; (TS15, RNA in situ) PMID:16962385
- Bmpr1a: (TS15, RNA in situ) PMID:19393343; (TS13, RNA in situ) PMID:19393343; 1 more
- Aldh1a2: (TS17, RT-PCR) PMID:18328475; (TS15, RT-PCR) PMID:18328475; 2 more
- Ptch2: (TS19, RNA in situ) PMID:9671585
- Wfdc2: (TS13, RNA in situ) PMID:18973680
- Nr6a1 (nuclear receptor subfamily 6, group A, member 1): (TS15, RNA in situ) PMID:9323461
- Fbxo41: (TS17, RNA in situ) PMID:26238476
- Memo1: (TS17, RNA in situ) PMID:12466854
- Daam2: (TS13, RNA in situ) PMID:15533824
- Cldn17: (TS15, RNA in situ) PMID:12466855

Identifier: EMAPA:16117
Parent terms: part of embryo
Child terms with annotated genes: 1st branchial arch (1000); 2nd branchial arch (627); 3rd branchial arch (233); 4th branchial arch (89); branchial arch membrane (7); branchial groove (57); branchial pouch (141); branchial arch ectoderm (170); branchial arch endoderm (103); branchial arch mesenchyme (328); 6th branchial arch (14); branchial arch epithelium (12)
